# phloretin

Organism: Homo sapiens
Source: DSigDB
Evidence: ChEMBL activity

Targets (12):
- ATM (ATM serine/threonine kinase): Potency 28183.8 nM
- CYP1A2 (cytochrome P450 family 1 subfamily A member 2): AC50 6309.57 nM
- CYP2C19 (cytochrome P450 family 2 subfamily C member 19): Potency 3981.1 nM
- CYP2C9 (cytochrome P450 family 2 subfamily C member 9): AC50 12589.2 nM; Potency 2511.9 nM; Potency 12589.3 nM
- CYP3A4 (cytochrome P450 family 3 subfamily A member 4): AC50 10000.0 nM; Potency 10000.0 nM; Potency 1995.3 nM; Potency 15848.9 nM
- GAA (alpha glucosidase): Potency 31381.4 nM
- GBA1 (glucosylceramidase beta 1): Potency 17782.8 nM
- HPGD (15-hydroxyprostaglandin dehydrogenase): Potency 25118.9 nM; Potency 35481.3 nM
- HSD17B10 (hydroxysteroid 17-beta dehydrogenase 10): Potency 25118.9 nM
- KDM4E (lysine demethylase 4E): Potency 31622.8 nM
- POLB (DNA polymerase beta): Potency 7079.5 nM
- RECQL (RecQ like helicase): Potency 12589.3 nM
